Organism: Mus musculus
Source: Gene Ontology annotations
Aspect: molecular function
Evidence codes: IBA biological aspect of ancestor; IEA electronic annotation; ISO sequence orthology; ISS sequence or structural similarity; NAS non-traceable author statement

Genes annotated directly (4):
- Cyc1 (cytochrome c-1): enables, IEA; ISS; IBA
- mt-Cytb (cytochrome b, mitochondrial): contributes to, IBA | enables, IEA
- Uqcrfs1: enables, IEA; ISS
- Uqcrh: enables, ISS; ISO

Complexes and other annotated entities (1):
- Mitochondrial respiratory chain complex III: enables, NAS PMID:28844695

GO term: quinol-cytochrome-c reductase activity
Enables the transfer of a solute or solutes from one side of a membrane to the other according to the reaction: a quinol + 2 Fe(III)-cytochrome c = a quinone + 2 Fe(II)-cytochrome c + 2 H+(out).
Identifier: GO:0008121
Parent terms: is a electron transfer activity; is a proton transmembrane transporter activity; is a oxidoreduction-driven active transmembrane transporter activity; is a oxidoreductase activity, acting on diphenols and related substances as donors; is a active monoatomic ion transmembrane transporter activity
